Transcription factor: ZXDA (zinc finger X-linked duplicated A)
Species: Homo sapiens
Database: ChEA3 tissue library, fibroblast
Content: genes co-expressed with the factor in samples of this tissue

Co-expressed genes (300):
MTND5P25, EEF1DP6, MRPL40P1, RPL23AP68, CASTOR2, FSCN1P1, ZNRF2P2, KB-226F1.4, RP11-214K3.25, P2RY13, ARHGEF12, RP11-703I16.3, TP53TG3E, AFF4, SPDYE20P, ABCC12, RP11-680G24.4, CRYGN, MYO1B, RP5-827C21.1, TBC1D9, RLIM, CLTC, FAT1, SPTBN1,
BIRC6, WDFY3, RP11-392E22.9, AC009963.4, MED13, FAT4, DYNC1H1, SPTAN1, LNPEP, DDX6, KCNH4, HECTD1, SYNE1, NOTCH2, BLTP1, AMFR, BRD1, FOXK1, AQP7P1, TCF20, HERC1, RC3H2, ZZEF1, KLHL11, ARHGAP35,
RPL12P4, SMCR8, HIVEP2, IMPG2, BBC3, HIPK3, BTBD1, SBF1, RP3-336K20__B.2, TRIP12, BRI3P1, RAD23B, PDE4DIP, UTRN, RPS23P1, RNF169, RALGAPB, AKAP11, PCNX1, TAT, PSD3, ARHGAP21, NCKAP1, TAOK1, PIK3R1,
HSF4, UBR5, HNRNPA3P10, FRS3, VPS13D, ZSWIM8, KDM5C, DMXL1, DIP2B, ZBTB4, ATP11B, KIDINS220, MED13L, SBF2, PDZRN3, RANBP2, NBR1, ATRN, BRD2, FEM1B, NRSN1, WRNIP1, LAMA4, TNKS, PTPRS,
RP11-678B3.1, MRPL42P2, ARHGAP5, NUFIP2, ZNF609, ZFYVE9, AMBRA1, UBR4, SCAF8, RP11-393I2.2, FAM168B, GTPBP1, APC, NUMA1, CAPRIN1, TRIO, PEAK1, SECISBP2L, RNASE10, FBXW11, KIF1B, IRF2BP1, DICER1, SMCHD1, ZNF646,
OR51C1, TLK2, PTPRM, CLASP2, NAV3, MYCBP2, NUP98, XPR1, SCRN1, CRY2, TRPS1, UBE3C, EXOC4, FP325317.1, NR1D2, RP11-479I16.2, SACS, CDK17, MIA3, PWWP2B, CDC42BPB, MFN2, SMAD4, TET2, MTOR,
SETD7, MTA2, SLC8A1, GBF1, RP11-158L12.2, GASK1B, ZDBF2, PIP4K2B, TASOR2, GSK3B, TMOD2, INTS6, UGGT1, WDR82, PAFAH1B1, FKBP8, UBQLN1, APBB1, CDKN1B, GUCY1A2, PPP1R9B, RALGAPA1, TAOK2, TMPPE, MAPK1,
ROBO1, NBAS, BCL2L1, ARHGEF11, RP11-454P7.3, KIAA0513, CHD8, RLF, EXOC6B, FOSL2, FAM168A, PARD3, AP1G1, ANK2, TANC1, SPAG9, ADD1, STRN, PIP5K1A, ATF4, LOC102723475, PICALM, SLC23A2, PUM1, MECP2,
IL12RB2, DST, RORA, MEX3C, ATG2B, SPG11, NEDD4, KDM2A, SIK2, ANKRD17, BLTP2, KIF13A, DUSP8, RP11-17E4.1, DYRK1A, DDX17, HDLBP, SNX19, RP11-445J14.1, PITPNM1, ADAM21, BPNT2, CEP85L, ITPR1, MTURN,
HECTD4, AHNAK, ADO, PHF3, ASH1L, ATP9A, PKD1, TSPYL4, PCDH18, CEP120, RP11-507M3.1, MGA, RELCH, NCOA1, NCOA3, RNF40, FOXO3, NCAM2, DDR2, MATR3, ESYT2, NR1D1, RBM15, NBL1, MAML2,
KBTBD11, MTCL3, ZNF776, COPA, ZNF460, GTF3C1, ZKSCAN8, THRA, RUSC2, MADD, CEP350, BTAF1, PURB, FAM53B, FAF1, ZBTB22, UBC, OGFRL1, COL5A2, FBXO21, ZBTB7B, RASSF8, KIRREL1, KIF5B, DMWD,
CACNA1C, AC091493.1, YWHAG, TTBK1, MCL1, GIGYF2, HUWE1, IP6K1, PAK5, SLC9A7, DTX3, IGIP, ZNF282, PEG10, AHR, CLPB, KRABD3, KRTAP5-2, EPC2, CREBZF, SIK3, CSPG4P11, PANK3, GRM5, R3HDM2P1
